# prostatic hypertrophy

Organism: Caenorhabditis elegans
Source: Alliance of Genome Resources disease annotations
Evidence codes: IEA electronic annotation

Increase in constituent cells in the PROSTATE, leading to enlargement of the organ (hypertrophy) and adverse impact on the lower urinary tract function. This can be caused by increased rate of cell proliferation, reduced rate of cell death, or both.

Associated genes (22):
- cdk-4 (Cyclin-dependent kinase 4 homolog): marker via orthology, IEA based on Cdk4 (Rno)
- ced-3 (Cell death protein 3 subunit p17): marker via orthology, IEA based on CASP6 (Hsa)
- csp-1 (Caspase A subunit p16): marker via orthology, IEA based on CASP1 (Hsa)
- csp-2 (Putative inactive caspase subunit p14): marker via orthology, IEA based on CASP1 (Hsa)
- daf-2 (Insulin-like receptor subunit beta;Protein kinase domain-containing protein;receptor protein-tyrosine kinase): marker via orthology, IEA based on IGF1R (Hsa)
- egl-17 (uncharacterized protein): marker via orthology, IEA based on FGF8 (Hsa)
- F56A4.4 (GST N-terminal domain-containing protein): marker via orthology, IEA based on Gstp1 (Rno)
- gst-1 (Glutathione S-transferase P): marker via orthology, IEA based on Gstp1 (Rno)
- gst-10 (Glutathione S-transferase P 10;glutathione transferase): marker via orthology, IEA based on Gstp1 (Rno)
- gst-23 (Glutathione S-transferase): marker via orthology, IEA based on Gstp1 (Rno)
- gst-25 (Glutathione S-transferase): marker via orthology, IEA based on Gstp1 (Rno)
- gst-41 (glutathione transferase): marker via orthology, IEA based on Gstp1 (Rno)
- let-756 (Protein let-756): marker via orthology, IEA based on FGF7 (Hsa)
- ndk-1 (Nucleoside diphosphate kinase): marker via orthology, IEA based on NME2 (Hsa)
- pvf-1 (Platelet-derived growth factor (PDGF) family profile domain-containing protein): implicated via orthology, IEA based on PDGFB (Hsa)
- srdf-2.1 (3-oxo-5alpha-steroid 4-dehydrogenase (NADP(+))): implicated via orthology, IEA based on SRD5A1 (Hsa)
- srdf-2.2 (3-oxo-5alpha-steroid 4-dehydrogenase (NADP(+))): implicated via orthology, IEA based on SRD5A1 (Hsa)
- ver-1 (Protein ver-1): marker via orthology, IEA based on Kdr (Rno)
- ver-3 (Tyrosine-protein kinase receptor ver-3): marker via orthology, IEA based on Kdr (Rno)
- ver-4 (Tyrosine-protein kinase receptor ver-4): marker via orthology, IEA based on Kdr (Rno)
- Y45G12C.3 (GST N-terminal domain-containing protein): marker via orthology, IEA based on Gstp1 (Rno)
- ZK1251.3 (3-oxo-5alpha-steroid 4-dehydrogenase (NADP(+))): implicated via orthology, IEA based on SRD5A1 (Hsa)

Identifier: DOID:11132
Synonyms: benign prostatic hyperplasia; benign prostatic hypertrophy; prostatic hyperplasia
Parent terms: is a prostate disease
